gliosarcoma
Xenopus tropicalis, Alliance of Genome Resources disease annotations

A gliomablastoma that is characterized by a biphasic tissue pattern with alternating areas displaying glial and mesenchymal differentiation.

Identifier: DOID:3071
Synonyms: glioblastoma with sarcomatous component; gliosarcomas; sarcomatous glioma; sarcomatous gliomas
Parent terms: is a glioblastoma
Evidence codes: IEA electronic annotation

Associated genes (2):
- ptgs1 (prostaglandin-endoperoxide synthase 1): marker via orthology, IEA based on Ptgs1 (Rno)
- ptgs2 (prostaglandin-endoperoxide synthase 2): marker via orthology, IEA based on Ptgs2 (Rno)
